Relations of Homo sapiens TRIM64C in curated interaction databases, through Pathway Commons

TRIM64C interacts with CHCHD3 (IntAct/BioGRID) [PMID 30021884]; LRRC31 (BioGRID) [PMID 33005030]; NR3C1 (BioGRID) [PMID 31182584].